GO term: collagen binding
Species: Caenorhabditis elegans
Database: Gene Ontology annotations
Description: Binding to collagen, a group of fibrous proteins of very high tensile strength that form the main component of connective tissue in animals. Collagen is highly enriched in glycine (some regions are 33% glycine) and proline, occurring predominantly as 3-hydroxyproline (about 20%).
Identifier: GO:0005518
Parent terms: is a protein-containing complex binding
Aspect: molecular function
Evidence codes: IBA biological aspect of ancestor; ISS sequence or structural similarity

Genes annotated directly (3):
- ddr-2 (Discoidin domain-containing receptor tyrosine kinase B): enables, IBA
- Y73F8A.26 (Leprecan-like alpha-helical domain-containing protein): contributes to, IBA
- mua-3 (Transmembrane cell adhesion receptor mua-3): enables, ISS PMID:11470828
